Pathway: Incretin synthesis, secretion, and inactivation
Species: Rattus norvegicus
Database: Reactome, Enrichment Map gene sets
Identifier: 10185369
Note: members projected from human orthologs

Genes (8):
- Dpp4 (dipeptidylpeptidase 4)
- Ffar4 (free fatty acid receptor 4)
- Grp (gastrin releasing peptide)
- Gcg (glucagon)
- Gpr119 (G protein-coupled receptor 119)
- Lep (leptin)
- Gip (gastric inhibitory polypeptide)
- Ffar1 (free fatty acid receptor 1)
